# ZHX2 (zinc fingers and homeoboxes 2)

Organism: Homo sapiens
Source: ChEA3 tissue library, lung
Content: genes co-expressed with the factor in samples of this tissue

Co-expressed genes (300):
ITPKB, MXI1, PHF1, SMAP2, PNRC1, CD7, NFKB1, STAT5A, SYTL3, GBP2, BTG1, CYTIP, METRNL, RELB, ALKBH5, DUSP2, CYTH1, FYN, TRGV7, NFIL3, CLDND1, FOXO1, RBM4, LAIR2, PRKCH,
SIAH2, RP11-61L23.2, CCSER2, PIM1, TNFRSF1B, XCL1, PIM3, RSBN1, PLCL2, PDE4A, CREM, KMT2E, RASSF5, RUBCN, ADORA2A, LCP1, CLEC2B, RORA, RFTN1, GNA13, SESN1, INPP5D, BRD1, HECA, STAT5B,
FHIP1B, PTGER4, PPP1R16B, PITPNC1, UNC119, TAP1, FNBP1, RMC1, ZFP36L2, NOD2, PPTC7, STK17A, RAB8B, PIK3IP1, ARID5A, CDC42SE2, XBP1, RASGRP1, PPP3CC, CTCF, DNAJB9, PIM2, DEDD2, LITAF, CTD-2287O16.1,
SLC2A3, NFATC2, SLC25A42, HLA-B, MGAT1, HLA-A, CD80, SNAI3, XCL2, SARAF, TBX21, HSH2D, TNFRSF18, CCDC69, HBP1, ARF6, BHLHE40, MAP3K3, IL12RB2, CREBRF, SIPA1, DUSP10, ORAI1, RALGDS, IRF1,
IL2RG, BATF, KLF3, MYLIP, SIK3, DENND1C, RNF10, RUNX3, AC125232.1, DEF6, FBXL14, RNF38, MSL2, TGFBR3, BCL3, ERN1, ARHGEF3, MARCHF3, JAK1, NFATC1, DCAF5, GFI1, RP11-298A10.1, SMARCA2, SMAD7,
IKZF1, IQGAP2, TERF2IP, PIK3R1, ANKRD37, TENT4B, TSC22D3, PRDM1, RHBDD2, GTPBP1, SELENOK, SNRK, IRF4, UBE2D3, GPBP1, RETREG3, YTHDF2, FAM53B, NCR3, HAPLN3, TRBJ2-2, TBC1D10A, RHOH, TNFRSF4, UBC,
RAB39B, PEBP1P3, PLEKHF2, S1PR5, PELI1, TXNDC11, HLA-C, CNBP, BMAL1, ADAM8, TNIP2, ISG20, MGAT4A, ID2, CD53, NR3C1, CORO7, TRGC1, FRAT2, SLC15A4, ARL4C, ZC3HAV1, RPS6KA1, ARHGAP25, KLF6,
DNAJB1, CHST7, BTN3A1, RNF166, DDIT4, ABHD17A, DUSP8, YPEL3, B4GALT3, RP11-705C15.2, PIK3AP1, RP5-882O7.1, NSMCE3, LPAR2, ELL, IP6K1, GNG2, N4BP3, CD300A, P2RY10, DUSP1, BACH2, FTH1, HLA-E, KLRB1,
SPRY1, IL21R, CCNG2, PBX4, ADGRE5, ARIH2OS, GATA3, RP11-23J18.1, IRF8, ELF1, CD247, HSPA6, OPTN, MAP2K3, RIN3, PLEKHO2, SLC71A1, AC007325.1, PREX1, HERPUD2, PLEKHF1, TRDC, LRRC8C, PRKCB, ITGB2,
PRKCQ, CYLD, PPM1B, CCR8, HILPDA, ZNF296, MAP3K8, RP11-572P18.1, IL2RB, CNOT8, S1PR4, TMC6, FBXO34, SH2D2A, TMIGD2, CHST11, RASSF1, IL16, GRK2, ALDOC, TIFA, CFAP96, CNOT6L, HSPE1P2, RP11-113K21.1,
GUK1, RPL23AP15, SLC25A38, ARAP2, RP11-585K6.2, AC066692.3, GYPC, CSGALNACT2, KLRC3, BANP, DDX24, FBXL15, AL353662.1, KLHL28, CYFIP2, POLDIP3, MAT2B, DEFB133, SATB1, RP11-97F8.1, AC007387.2, SUN2, RPL23AP61, FAM107B, RPS3P1,
KIR2DL3, SLAIN1, AC080002.1, ZNF736P1Y, AC027612.1, SRGN, CRKL, XRCC6P1, ARRDC2, THEMIS2, TOMM20P2, RPL29P12, CTD-2623N2.3, RLF, FGD3, PTCHD3P2, JUNB, HSPA1A, BCL2L11, IL10RA, CARD11, SLC7A5P2, RP11-485M7.1, CCDC88C, AC087163.2
